microRNA set: GO0001890 placenta development
Species: Homo sapiens
Database: miEAA, miRWalk GO mature

microRNAs (59):
- hsa-let-7b-5p
- hsa-let-7c-5p
- hsa-let-7e-5p
- hsa-miR-1-3p
- hsa-miR-122-5p
- hsa-miR-124-3p
- hsa-miR-125a-5p
- hsa-miR-1303
- hsa-miR-130a-3p
- hsa-miR-130b-3p
- hsa-miR-133b
- hsa-miR-138-5p
- hsa-miR-15b-5p
- hsa-miR-181d-5p
- hsa-miR-186-5p
- hsa-miR-192-5p
- hsa-miR-193a-3p
- hsa-miR-193b-3p
- hsa-miR-197-3p
- hsa-miR-199a-3p
- hsa-miR-204-5p
- hsa-miR-206
- hsa-miR-20b-5p
- hsa-miR-21-5p
- hsa-miR-215-5p
- hsa-miR-221-3p
- hsa-miR-23b-3p
- hsa-miR-27b-3p
- hsa-miR-296-3p
- hsa-miR-30a-5p
- hsa-miR-31-5p
- hsa-miR-320a-3p
- hsa-miR-324-3p
- hsa-miR-335-5p
- hsa-miR-340-5p
- hsa-miR-34a-5p
- hsa-miR-34b-3p
- hsa-miR-34b-5p
- hsa-miR-34c-5p
- hsa-miR-377-3p
- hsa-miR-378a-3p
- hsa-miR-409-3p
- hsa-miR-423-3p
- hsa-miR-423-5p
- hsa-miR-424-5p
- hsa-miR-449a
- hsa-miR-449b-5p
- hsa-miR-455-3p
- hsa-miR-484
- hsa-miR-501-5p
- hsa-miR-503-5p
- hsa-miR-562
- hsa-miR-615-3p
- hsa-miR-7-5p
- hsa-miR-769-3p
- hsa-miR-877-3p
- hsa-miR-92a-3p
- hsa-miR-93-3p
- hsa-miR-98-5p
